GO term: monoatomic ion channel activity
Species: Xenopus tropicalis
Database: Gene Ontology annotations
Description: Enables the facilitated diffusion of a monoatomic ion (by an energy-independent process) by passage through a transmembrane aqueous pore or channel without evidence for a carrier-mediated mechanism. May be either selective (it enables passage of a specific ion only) or non-selective (it enables passage of two or more ions of same charge but different size).
Identifier: GO:0005216
Parent terms: is a monoatomic ion transmembrane transporter activity; is a channel activity
Child terms with annotated genes: voltage-gated monoatomic ion channel activity (156); monoatomic anion channel activity (52); monoatomic cation channel activity (303); mechanosensitive monoatomic ion channel activity (13); ligand-gated monoatomic ion channel activity (166)
Aspect: molecular function
Evidence codes: IEA electronic annotation; ISS sequence or structural similarity

Genes annotated directly (1):
- tmem120a (transmembrane protein 120A): enables, ISS

Genes annotated directly: enables, IEA (177):
cacna1a, cacna1b, cacna1c, cacna1e, cacna1f, cacna1g, cacna1h, cacna1i, cacna1s, cat1, cat2, chrna1, chrna1.2, chrna10, chrna2, chrna3l, chrna4, chrna5, chrna6, chrna7, chrna9, chrnb1, chrnb2, chrnb3, chrnb4,
chrnd, chrne, chrng, cnga1, cnga2, cnga3, cnga4, cngb1, cngb3, gabra1, gabra2, gabra3, gabra5, gabra6, gabrb1, gabrb2, gabrb3, gabrd, gabrg2, gabrg3, gabrp, gabrr1, gabrr3, glra1, glra2,
glra3, glrb, gria1, gria2, gria3, gria4, grid1, grid2, grik1, grik2, grik3, grik4, grik5, grik5l, grin1, grin2a, grin2b, grin2c, grin2d, grin3a, grin3b, hcn1, hcn2, hcn4, htr3a,
htr3ala, htr3alb, htr3b, hvcn1, itpr1, itpr2, itpr3, kcna1, kcna10, kcna2, kcna3, kcna4, kcna5, kcna6, kcna7, kcnb1, kcnb2, kcnc1, kcnc2, kcnc4, kcnd1, kcnd2, kcnd3, kcnf1, kcng1,
kcng2, kcng3, kcng4, kcnh1, kcnh2, kcnh3, kcnh4, kcnh5, kcnh6, kcnh7, kcnh8, kcnma1, kcnq1, kcnq2, kcnq3, kcnq4, kcnq5, kcns1, kcns2, kcns3, kcnv1, kcnv2, LOC100486148, LOC100487782, LOC100492237,
LOC100492908, LOC100494007, LOC100494817, LOC100495031, LOC100496398, LOC100497714, LOC101731452, LOC101734375, LOC101735178, LOC105947301, LOC116410948, LOC116412277, nalcn, p2rx1, p2rx2, p2rx4, p2rx5, p2rx6, p2rx7, p2rx7.2, ryr1, ryr3, scn1a, scn2a, scn3a,
scn4a, scn5a, scn8a, tmem266, tpcn1, tpcn2, tpte2, trpa1, trpc2, trpc5, trpm1, trpm2, trpm2l, trpm3, trpm8, trpm8b, trpv1, trpv2, trpv3, trpv4, trpv4l, trpv4l.2, trpv4l.3, trpv4l.4, trpv5,
trpv6, XB5799637

Shown not to apply (1):
- tmem120b (transmembrane protein 120B): enables, ISS

Further genes annotated to more specific terms (220):
abcc9, ano1, ano10, ano2, ano6, asic1, asic2, asic4, asic5, atp5f1a, atp5f1b, atp5f1c, atp5f1d, atp5f1e, atp5me, atp5mf, atp5pb, atp5pd, atp5po, ATP6, best1, best2, best3, best4, cachd1,
cacna2d1, cacna2d2, cacna2d3, cacna2d4, cacnb1, cacnb2, cacnb3, cacnb4, cacng1, cacng2, cacng3, cacng4, cacng5, cacng7, cacng8, calhm1, calhm2, calhm3, calhm5, calhm6, cftr, clca1, clca1.2, clca1.3, clca2,
clca4, clcc1, clcn1, clcn2, clcn3, clcn4, clcn5, clcn6, clcn7, clcnka, clcnkb, dedd2, elf2, faim2, gabrr4, ghitm, gpr89b, grina, inhbc, kcnab1, kcnab2, kcnab3, kcne1, kcne2, kcne3,
kcne4, kcnj1, kcnj10, kcnj11, kcnj12, kcnj13, kcnj14, kcnj15, kcnj16, kcnj2, kcnj20, kcnj22, kcnj3, kcnj4, kcnj5, kcnj6, kcnj8, kcnj9, kcnk1, kcnk10, kcnk12, kcnk13, kcnk15, kcnk16, kcnk18,
kcnk2, kcnk3, kcnk4, kcnk5, kcnk6, kcnk7, kcnk9, kcnmb1, kcnmb2, kcnmb3, kcnmb4, kcnn1, kcnn2, kcnn3, kcnn4, kcnt1, kcnt2, kcnt2l, LOC100487926, LOC100488828, LOC100489771, LOC100491227, LOC100492899, LOC100494266, LOC100495085,
LOC100496331, LOC100496487, LOC100496797, LOC100497753, LOC100497855, LOC101730557, LOC101731449, LOC101731580, LOC101731639, LOC101731658, LOC101732933, LOC105947252, LOC108644721, LOC116408890, LOC116410223, LOC116410385, LOC116411522, LOC116411739, LOC116412401, lrrc52, lrrc8e, mcoln1, mcoln2, mcoln3, mcu,
mcub, mfsd8, mtnap1, nalf1, nalf2, orai1, orai2, otop1, otop1.2, otop2, otop3, pacc1, piezo1, piezo2, pkd1, pkd1l1, pkd1l2, pkd1l3, pkd2, pkd2l1, rhbdf1, scnn1a, scnn1b, scnn1d, scnn1g,
scnn1gl, slc17a7, slc24a1, slc24a2, slc24a4, slc24a5, snap25, tmbim1, tmbim4, tmbim6, tmc1, tmc2l, tmc3, tmc4, tmc5, tmc6, tmc7, tmc8, tmco1, tmem123, tmem37, tmem38a, tmem38b, tmem63a, tmem63b,
tmem63c, tmem87b, trpc1, trpc3, trpc4, trpc6, trpm4, trpm6, trpm7, ttyh1, ttyh2, ttyh3, unc80, vdac1, vdac2, vdac3, XB22062446, XB5727110, XB5813854, XB5892783
